Organism: Homo sapiens
Source: Harmonizome dataset HMDB Metabolites of Enzymes
Set type: metabolite
Association: protein-metabolite associations by manual literature curation
Measurement: association by literature curation

Genes (34):
CEL, PNLIPRP1, MGLL, APOE, DGAT2, LIPF, LPL, LIPE, CPT2, MOGAT1, APOA4, PLB1, MTTP, PNLIPRP2, MOGAT2, P4HB, CES1, APOA5, CETP, PNPLA3, APOC3, LIPC, CD36, CPT1A, DGAT1,
CPT1B, APOB, APOA1, LIPA, LIPG, PNLIP, MOGAT3, SLC27A1, PNPLA4

Gene list: TG(15:0/22:5(7Z,10Z,13Z,16Z,19Z)/18:3(9Z,12Z,15Z))
Link: http://www.hmdb.ca/metabolites/HMDB43765
